Organism: Rattus norvegicus
Source: Alliance of Genome Resources disease annotations
Evidence codes: IEA electronic annotation

Associated genes (1):
- Kif1a (kinesin family member 1A): implicated via orthology, IEA based on KIF1A (Hsa)

Disease: hereditary spastic paraplegia 30A
A hereditary spastic paraplegia 30 that has material basis in heterozygous mutation in the KIF1A gene on chromosome 2q37.
Identifier: DOID:0070647
Synonyms: autosomal dominant spastic paraplegia 30; autosomal dominant spastic paraplegia 30A; spastic paraplegia 30A; SPG30A
Parent terms: is a autosomal dominant disease; is a hereditary spastic paraplegia 30
